Disease: developmental and epileptic encephalopathy 73
Species: Mus musculus
Database: Alliance of Genome Resources disease annotations
Description: A developmental and epileptic encephalopathy characterized by onset in the months of life of refractory seizures, profound developmental delay, failure to thrive, hypotonia, and are unable to walk, speak, or feed properly that has material basis in heterozygous mutation in the RNF13 gene on chromosome 3q25.1.
Identifier: DOID:0112209
Synonyms: DEE73; early infantile epileptic encephalopathy 73; EIEE73; RNF13-related condition
Parent terms: is a early infantile epileptic encephalopathy; is a autosomal dominant disease; is a developmental and epileptic encephalopathy
Evidence codes: IEA electronic annotation

Associated genes (1):
- Rnf13 (ring finger protein 13): implicated via orthology, IEA based on RNF13 (Hsa)
